# placental insufficiency

Organism: Mus musculus
Source: Rat Genome Database disease ontology annotations
Evidence codes: IAGP association of genotype and phenotype; IMP mutant phenotype; ISO sequence orthology

A placenta disease that is characterized by insufficient blood flow to the placenta during pregnancy.

Genes annotated directly (12):
- Ppargc1a (peroxisome proliferative activated receptor, gamma, coactivator 1 alpha): ISO PMID:18319353
- Itga2 (integrin alpha 2): ISO PMID:20621762
- Grin2b (glutamate receptor, ionotropic, NMDA2B (epsilon 2)): ISO PMID:19144756
- Cyp19a1 (cytochrome P450, family 19, subfamily a, polypeptide 1): ISO PMID:20662593
- Gjb3 (gap junction protein, beta 3): IMP PMID:11237463
- Serpine1 (serine (or cysteine) peptidase inhibitor, clade E, member 1): ISO PMID:26903689
- Epo (erythropoietin): treatment, ISO PMID:20809703
- Grin1 (glutamate receptor, ionotropic, NMDA1 (zeta 1)): ISO PMID:19144756
- Emp2 (epithelial membrane protein 2): IAGP from MouseDO
- Agtr1a (angiotensin II receptor, type 1a): ISO PMID:20621762
- Grin2a (glutamate receptor, ionotropic, NMDA2A (epsilon 1)): ISO PMID:19144756
- Pdx1 (pancreatic and duodenal homeobox 1): ISO PMID:17893880

Identifier: DOID:3891
Synonyms: placental dysfunction; uteroplacental insufficiency; uteroplacental vascular insufficiency
Parent terms: is a placenta disease
